Set: differentiation
Species: Homo sapiens
Database: Harmonizome dataset Phosphosite Textmining Biological Term Annotations
Set type: biological term
Association: protein-biological term associations by occurrence of biological term in abstracts of publications describing phosphosite on protein
Measurement: association by text-mining

Genes (493):
ABL1, ACACA, ACTN1, ACTN4, ADD1, AHNAK, AKAP13, AKT1, AKT2, AKT3, ALK, ALYREF, ANKRD2, APP, ARHGAP5, ARHGDIA, ARHGEF7, ASCL1, ATF1, ATF2, ATF4, ATG13, ATM, AURKA, AURKB,
AXIN1, BAD, BAG3, BAX, BCL10, BCL6, BCR, BEX1, BLNK, BMP15, BMPR2, BRAF, BTK, C5AR1, CABS1, CAMK2A, CAMK2B, CAPZA1, CASP9, CAV1, CBL, CCND1, CCND3, CCNE1, CD19,
CD226, CD247, CD28, CD44, CD5, CD6, CD79A, CDC25B, CDC25C, CDC7, CDH13, CDK1, CDK16, CDK2, CDK5R1, CDK6, CDKN1A, CDKN1B, CDKN1C, CDX2, CEACAM1, CEBPA, CEBPB, CEBPE, CELF1,
CFL1, CHEK2, CHUK, CITED1, CNN3, CREB1, CREBBP, CRMP1, CRYAB, CSF1R, CSF2RB, CSF3R, CTNNB1, DAB1, DAB2, DAPP1, DCC, DCP1A, DDIT3, DDX5, DEF6, DES, DGAT1, DLX3, DLX5,
DNM1L, DOK7, DPYSL2, DTL, DYNLL1, DYNLT1, E2F1, EGFR, EIF2S1, EIF4EBP1, ELF4, ELK1, ELK3, ELK4, EP300, EPHA4, EPHB2, EPOR, ERBB2, ERMN, ESPL1, ESR1, ESYT1, ETS1, ETV6,
EZH2, EZR, FBXW7, FES, FGF2, FGFR1, FGFR2, FGFR3, FHOD1, FLI1, FLNA, FLT3, FOS, FOSL2, FOXG1, FOXO1, FOXO3, FOXO6, FRS2, FTH1, FUS, FYB1, FYN, GAB1, GAB2,
GAP43, GATA1, GATA2, GATA4, GDF9, GJA1, GMNN, GNA15, GPI, GPM6A, GRB2, GRIN1, GSK3A, GSK3B, H2AX, H3-3B, H3C1, HAND1, HAS2, HDAC2, HDAC4, HDAC5, HDAC9, HES1, HES6,
HNRNPK, HOXA10, HOXA9, HOXB7, HPSE, HSPA5, HSPB1, ID2, ID3, IFI16, IGF1R, IGF2BP1, IGFBP2, IGFBP5, IKBKB, IKZF1, IL4R, IL6ST, INPP5D, IRF1, IRF2, IRF2BP2, IRF4, IRF8, IRS1,
ITCH, ITGA3, ITGB1, IWS1, JAK1, JAK2, JUN, JUNB, KCNJ2, KDR, KHSRP, KIT, KLF1, KLF10, KLF4, KRT8, L1CAM, LAT, LAT2, LCK, LCP2, LGALS3, LIFR, LIPE, LMTK2,
LY96, LYN, MAF, MAFA, MAFB, MAP1LC3A, MAP2K1, MAP2K2, MAP2K4, MAP3K11, MAP3K5, MAP3K7, MAP4K1, MAPK1, MAPK10, MAPK14, MAPK15, MAPK3, MAPK6, MAPK7, MAPK8, MAPK9, MAPKAPK2, MAPT, MARCKS,
MARK2, MAX, MC1R, MCL1, MCM3AP, MECP2, MEF2A, MEF2C, MEF2D, MEN1, MET, MIP, MITF, MIXL1, MPL, MRTFA, MSX2, MTOR, MXD1, MYB, MYC, MYD88, MYF5, MYF6, MYOD1,
MZF1, NACA, NACC1, NCAM1, NCF1, NCOA3, NCOR1, NDE1, NDEL1, NDRG1, NDRG2, NES, NEUROD1, NEUROG1, NEUROG2, NF1, NF2, NFAT5, NFATC1, NFATC4, NFE2, NFE2L1, NFKBIA, NGEF, NGFR,
NME3, NOS3, NOTCH2, NR3C1, NR4A1, NRIP1, NRL, NTRK1, NTRK2, NUMB, NUTM1, OLIG1, OLIG2, PA2G4, PAG1, PAK1, PAK2, PARD3, PARD6A, PAX3, PCBP1, PCBP2, PCNA, PDGFRB, PDPK1,
PDX1, PDZD11, PGRMC1, PHB1, PHB2, PHF20, PHOX2A, PIK3AP1, PIK3R1, PIM1, PITX2, PKDCC, PLA2G4A, PLAU, PLCB1, PLCG1, PLCG2, PLD1, PML, POLR1G, POLR2A, POU4F1, POU5F1, PPARG, PPP1CA,
PPP1R12A, PPP1R3A, PPP2CA, PRDX1, PRDX6, PRKAA1, PRKAA2, PRKCD, PRKCE, PRKCG, PRKCI, PRKCZ, PRKD1, PRKG2, PRLR, PRMT5, PROM1, PRPF19, PTEN, PTK2, PTK2B, PTPN11, PTPN6, PTTG1, PXN,
RAB3IP, RAF1, RANBP2, RAP1B, RAPGEF1, RARA, RASSF1, RB1, RBL2, RCAN1, RELA, RET, RGS10, RHOA, RIPK4, RNF2, RPS27, RPS3, RPS6, RPS6KA1, RPS6KA3, RPS6KA6, RPS6KB1, RUFY1, RUNX1,
RUNX2, RUNX3, RXRA, S100A11, S100A9, SAMSN1, SETDB1, SFN, SGK1, SH2B1, SH2B2, SH3BP5, SHC1, SHC3, SIK1, SIK2, SIRT1, SIRT2, SKAP2, SLAMF1, SLC23A2, SMAD1, SMAD2, SMAD3, SMAD5,
SMAD6, SMAD9, SMARCD3, SNCA, SORBS3, SOX2, SOX9, SP1, SP7, SPI1, SPRY2, SRC, SREBF1, SRF, SRSF5, STAT1, STAT2, STAT3, STAT4, STAT5A, STAT5B, STAT6, STIM1, STK11, STMN1,
STMN3, STXBP3, STYK1, SYN1, SYN2, SYN3, SYT1, TAL1, TBX21, TCAP, TCF3, TFEB, THOC5, TLE1, TOB1, TOB2, TOM1L1, TP53, TP63, TP73, TRIM28, TRPC3, TRPM7, TRPV1, TSC2,
TTK, TTN, TUBB3, UBTF, ULK1, USP8, VAV1, VAX2, VIM, WASL, WWOX, WWTR1, YAP1, YBX1, YES1, YY1, ZAP70, ZNF148
